Organism: Candida albicans SC5314
Source: Gene Ontology annotations
Aspect: biological process
Evidence codes: IBA biological aspect of ancestor

Genes annotated directly (3):
- COF1 (cofilin): involved in, IBA
- CAALFM_C206770WA (uncharacterized protein): involved in, IBA
- CAALFM_CR03520CA (uncharacterized protein): involved in, IBA

GO term: actin filament depolymerization
Disassembly of actin filaments by the removal of actin monomers from a filament.
Identifier: GO:0030042
Synonyms: actin depolymerization
Parent terms: is a actin polymerization or depolymerization; is a protein depolymerization
